# regulation of interleukin-12 production

Organism: Homo sapiens
Source: Harmonizome dataset GO Biological Process Annotations 2023
Set type: biological process
Association: gene-biological process associations from curated gene annotations
Measurement: association by literature curation

Any process that modulates the frequency, rate, or extent of interleukin-12 production. (Gene Ontology, GO_0032655)

Genes (51):
- AGER (advanced glycosylation end-product specific receptor)
- C1QBP (complement C1q binding protein)
- CCL19 (C-C motif chemokine ligand 19)
- CCR7 (C-C motif chemokine receptor 7)
- CD40 (CD40 molecule)
- CD40LG (CD40 ligand)
- CD47 (CD47 molecule)
- CLEC7A (C-type lectin domain containing 7A)
- CMKLR1 (chemerin chemokine-like receptor 1)
- FOXP1 (forkhead box P1)
- HLA-B (major histocompatibility complex, class I, B)
- HLA-G (major histocompatibility complex, class I, G)
- HMGB1 (high mobility group box 1)
- HSPD1 (heat shock protein family D (Hsp60) member 1)
- IFNG (interferon gamma)
- IL10 (interleukin 10)
- IL12B (interleukin 12B)
- IL16 (interleukin 16)
- IL17A (interleukin 17A)
- IL23A (interleukin 23 subunit alpha)
- IL23R (interleukin 23 receptor)
- IRAK3 (interleukin 1 receptor associated kinase 3)
- IRF5 (interferon regulatory factor 5)
- ISL1 (ISL LIM homeobox 1)
- JAK3 (Janus kinase 3)
- LAPTM5 (lysosomal protein transmembrane 5)
- LGALS9 (galectin 9)
- LILRB1 (leukocyte immunoglobulin like receptor B1)
- LILRP2 (leukocyte immunoglobulin-like receptor pseudogene 2)
- LTB (lymphotoxin beta)
- MAPK11 (mitogen-activated protein kinase 11)
- MAPK14 (mitogen-activated protein kinase 14)
- MAST2 (microtubule associated serine/threonine kinase 2)
- MDK (midkine)
- MEFV (MEFV innate immunity regulator, pyrin)
- PIBF1 (progesterone immunomodulatory binding factor 1)
- PLCB1 (phospholipase C beta 1)
- PLCG2 (phospholipase C gamma 2)
- RIPK2 (receptor interacting serine/threonine kinase 2)
- SCIMP (SLP adaptor and CSK interacting membrane protein)
- SLAMF1 (signaling lymphocytic activation molecule family member 1)
- SYK (spleen associated tyrosine kinase)
- THBS1 (thrombospondin 1)
- TIGIT (T cell immunoreceptor with Ig and ITIM domains)
- TIRAP (TIR domain containing adaptor protein)
- TLR2 (toll like receptor 2)
- TLR3 (toll like receptor 3)
- TLR4 (toll like receptor 4)
- TLR8 (toll like receptor 8)
- TLR9 (toll like receptor 9)
- TNFSF4 (TNF superfamily member 4)

Link: http://amigo.geneontology.org/amigo/term/GO_0032655
